Organism: Homo sapiens
Source: Enrichr library lncHUB lncRNA Co-Expression
Set type: genes whose expression correlates most with the named gene across public RNA-seq samples
Resource: https://amp.pharm.mssm.edu/lnchub/

Genes (100):
- ACAA2 (acetyl-CoA acyltransferase 2)
- ACAD11 (acyl-CoA dehydrogenase family member 11)
- ACADM (acyl-CoA dehydrogenase medium chain)
- ACMSD (aminocarboxymuconate semialdehyde decarboxylase)
- ACSM2A (acyl-CoA synthetase medium chain family member 2A)
- ACSM2B (acyl-CoA synthetase medium chain family member 2B)
- AGMAT (agmatinase (putative))
- AGXT2 (alanine--glyoxylate aminotransferase 2)
- AIF1L (allograft inflammatory factor 1 like)
- AK4 (adenylate kinase 4)
- ARHGAP24 (Rho GTPase activating protein 24)
- ARHGEF28 (Rho guanine nucleotide exchange factor 28)
- ASPA (aspartoacylase)
- BBOX1 (gamma-butyrobetaine hydroxylase 1)
- BBS12 (Bardet-Biedl syndrome 12)
- BHMT (betaine--homocysteine S-methyltransferase)
- BHMT2 (betaine--homocysteine S-methyltransferase 2)
- BICC1 (BicC family RNA binding protein 1)
- BKGD (beta-keto-L-gulonate decarboxylase)
- BLOC1S5 (biogenesis of lysosomal organelles complex 1 subunit 5)
- CDH16 (cadherin 16)
- CDKL1 (cyclin dependent kinase like 1)
- CLCN5 (Cl-/H+ antiporter 5)
- CLTRN (collectrin, amino acid transport regulator)
- CMBL (carboxymethylenebutenolidase homolog)
- CNDP2 (carnosine dipeptidase 2)
- CRIM1 (cysteine rich transmembrane BMP regulator 1)
- CRYL1 (crystallin lambda 1)
- CRYZ (crystallin zeta)
- CUBN (cubilin)
- CYFIP2 (cytoplasmic FMR1 interacting protein 2)
- CYS1 (cystin 1)
- DAB2 (DAB adaptor protein 2)
- DMGDH (dimethylglycine dehydrogenase)
- EHHADH (enoyl-CoA hydratase and 3-hydroxyacyl CoA dehydrogenase)
- EMCN (endomucin)
- ENPEP (glutamyl aminopeptidase)
- FAM149A (family with sequence similarity 149 member A)
- FBXL5 (F-box and leucine rich repeat protein 5)
- FMO1 (flavin containing dimethylaniline monoxygenase 1)
- GALNT14 (polypeptide N-acetylgalactosaminyltransferase 14)
- GATM (glycine amidinotransferase)
- GIPC2 (GIPC PDZ domain containing family member 2)
- GLYAT (glycine-N-acyltransferase)
- HOGA1 (4-hydroxy-2-oxoglutarate aldolase 1)
- IMPA2 (inositol monophosphatase 2)
- ITM2B (integral membrane protein 2B)
- KCNJ15 (potassium inwardly rectifying channel subfamily J member 15)
- KIAA1191 (KIAA1191)
- KL (klotho)
- LRP2 (LDL receptor related protein 2)
- MGAM (maltase-glucoamylase)
- MIOX (myo-inositol oxygenase)
- MSRA (methionine sulfoxide reductase A)
- MYO9A (myosin IXA)
- NAT8 (N-acetyltransferase 8 (putative))
- NOX4 (NADPH oxidase 4)
- NPHP3-ACAD11 (NPHP3-ACAD11 readthrough (NMD candidate))
- NPR3 (natriuretic peptide receptor 3)
- PAQR5 (progestin and adipoQ receptor family member 5)
- PBLD (phenazine biosynthesis like protein domain containing)
- PDZK1 (PDZ domain containing 1)
- PKD2 (polycystin 2, transient receptor potential cation channel)
- PKHD1 (PKHD1 ciliary IPT domain containing fibrocystin/polyductin)
- PLCL1 (phospholipase C like 1 (inactive))
- PREPL (prolyl endopeptidase like)
- PRKAA2 (protein kinase AMP-activated catalytic subunit alpha 2)
- PRKN (parkin RBR E3 ubiquitin protein ligase)
- RAB11FIP3 (RAB11 family interacting protein 3)
- RAB11FIP5 (RAB11 family interacting protein 5)
- RBP5 (retinol binding protein 5)
- SEC14L6 (SEC14 like lipid binding 6)
- SHMT1 (serine hydroxymethyltransferase 1)
- SLC16A12 (solute carrier family 16 member 12)
- SLC16A4 (solute carrier family 16 member 4)
- SLC16A9 (solute carrier family 16 member 9)
- SLC17A1 (solute carrier family 17 member 1)
- SLC22A11 (solute carrier family 22 member 11)
- SLC22A13 (solute carrier family 22 member 13)
- SLC22A2 (solute carrier family 22 member 2)
- SLC22A24 (solute carrier family 22 member 24)
- SLC28A1 (solute carrier family 28 member 1)
- SLC3A1 (solute carrier family 3 member 1)
- SLC47A1 (solute carrier family 47 member 1)
- SLC5A10 (solute carrier family 5 member 10)
- SLC5A12 (solute carrier family 5 member 12)
- SLC6A13 (solute carrier family 6 member 13)
- SLCO4C1 (solute carrier organic anion transporter family member 4C1)
- SNX29 (sorting nexin 29)
- STARD8 (StAR related lipid transfer domain containing 8)
- TAL2 (TAL bHLH transcription factor 2)
- TCN2 (transcobalamin 2)
- TINAG (tubulointerstitial nephritis antigen)
- TLR3 (toll like receptor 3)
- TM4SF18 (transmembrane 4 L six family member 18)
- TMEM174 (transmembrane protein 174)
- TMEM37 (transmembrane protein 37)
- TMEM72 (transmembrane protein 72)
- UGT2A3 (UDP glucuronosyltransferase family 2 member A3)
- UGT2B7 (UDP glucuronosyltransferase family 2 member B7)

Set: SLC16A12-AS1
